Organism: Homo sapiens
Source: Harmonizome dataset GO Molecular Function Annotations 2025
Set type: molecular function
Association: gene-molecular function associations from curated gene annotations
Measurement: association by literature curation

Genes (31):
- AGO1 (argonaute RISC component 1)
- ZC3H12A (zinc finger CCCH-type containing 12A)
- AGO2 (argonaute RISC catalytic component 2)
- LIN28A (lin-28 RNA binding posttranscriptional regulator A)
- TUT7 (terminal uridylyl transferase 7)
- DDX56 (DEAD-box helicase 56)
- MATR3 (matrin 3)
- PUM1 (pumilio RNA binding family member 1)
- TUT4 (terminal uridylyl transferase 4)
- RBM10 (RNA binding motif protein 10)
- ZC3H7B (zinc finger CCCH-type containing 7B)
- TRIM71 (tripartite motif containing 71)
- QKI (QKI, KH domain containing RNA binding)
- SPOUT1 (SPOUT domain containing methyltransferase 1)
- ELAVL1 (ELAV like RNA binding protein 1)
- AGO3 (argonaute RISC catalytic component 3)
- YBX1 (Y-box binding protein 1)
- DND1 (DND microRNA-mediated repression inhibitor 1)
- RBM4 (RNA binding motif protein 4)
- PNPT1 (polyribonucleotide nucleotidyltransferase 1)
- FMR1 (fragile X messenger ribonucleoprotein 1)
- SOX2 (SRY-box transcription factor 2)
- AGO4 (argonaute RISC component 4)
- PUM2 (pumilio RNA binding family member 2)
- RC3H1 (ring finger and CCCH-type domains 1)
- HNRNPA2B1 (heterogeneous nuclear ribonucleoprotein A2/B1)
- POU5F1 (POU class 5 homeobox 1)
- ZC3H10 (zinc finger CCCH-type containing 10)
- ZC3H7A (zinc finger CCCH-type containing 7A)
- ZNF346 (zinc finger protein 346)
- HNRNPA1 (heterogeneous nuclear ribonucleoprotein A1)

Gene list: miRNA binding
Interacting selectively and non-covalently with a microRNA, a 21-23 nucleotide RNA that is processed from a stem-loop RNA precursor (pre-miRNA) that is encoded within plant and animal genomes. (Gene Ontology, GO_0035198)
Link: http://amigo.geneontology.org/amigo/term/GO:0035198
